neurodegeneration with brain iron accumulation
Rattus norvegicus, Alliance of Genome Resources disease annotations

A neurodegenerative disease characterized by progressive iron accumulation in the basal ganglia and other regions of the brain, resulting in extrapyramidal movements, such as parkinsonism and dystonia.

Identifier: DOID:0110734
Synonyms: NBIA; neurodegeneration with brain iron accumulation (NBIA)
Parent terms: is a neurodegenerative disease; is a iron metabolism disease; is a neuroaxonal dystrophy
Child terms with annotated genes: neurodegeneration with brain iron accumulation 2A (1); neurodegeneration with brain iron accumulation 2B (1); neurodegeneration with brain iron accumulation 3 (10); neurodegeneration with brain iron accumulation 4 (1); neurodegeneration with brain iron accumulation 5 (3); neurodegeneration with brain iron accumulation 6 (2); pantothenate kinase-associated neurodegeneration (7)
Evidence codes: IEA electronic annotation

Associated genes (6):
- Crat (carnitine O-acetyltransferase): implicated via orthology, IEA based on CRAT (Hsa)
- Fth1 (ferritin heavy chain 1): implicated via orthology, IEA based on FTH1 (Hsa)
- Fth1-ps5 (ferritin heavy chain 1, pseudogene 5): implicated via orthology, IEA based on FTH1 (Hsa)
- Ndufab1 (NADH:ubiquinone oxidoreductase subunit AB1): implicated via orthology, IEA based on ND-ACP (Dme)
- Ppcdc (phosphopantothenoylcysteine decarboxylase): implicated via orthology, IEA based on Ppcdc (Dme)
- Reps1 (RALBP1 associated Eps domain containing 1): implicated via orthology, IEA based on REPS1 (Hsa)

Further genes annotated to more specific terms (24):
LOC102549852, Sncb, Coasy, Pla2g6, Ftl1l6, Ftl1, Pank1, Ftl1l7, Ftl1-ps14, Sncg, Wdr45, LOC100362384, C1h19orf12, Pank3, Wipi2, Pank2, Ftl1l5, Pank4, Dcakd, LOC100360087, Ftl1l2, Ftl1l1, Snca, Wipi1
